Osteosarcoma localised
Homo sapiens, DisGeNET, all sources

UMLS: C0278511
Class: Neoplastic Process

Score below 0.1, mostly text-mined (9):
- HSPB1 (heat shock protein family B (small) member 1)
- HSPB2 (heat shock protein family B (small) member 2)
- ROR1 (ROR family WNT receptor 1)
- TIA1 (TIA1 cytotoxic granule associated RNA binding protein)
- TP53 (tumor protein p53)
- VEGFA (vascular endothelial growth factor A)
- HSPB3 (heat shock protein family B (small) member 3)
- SMUG1 (single-strand-selective monofunctional uracil-DNA glycosylase 1)
- CD274 (CD274 molecule)
